Organism: Mus musculus
Source: CellMarker 2.0
Tissue: Kidney cortex
Condition: normal

Marker genes (2):
- Nphs1 (nephrosis 1, nephrin): experiment (PMID 33987838)
- Podxl (podocalyxin-like): experiment (PMID 33987838)

Cell type: Podocyte, Kidney cortex
Cell Ontology: CL:0000653
Papers: Mapping of the amniotic fluid proteome of fetuses with congenital anomalies of  the kidney and urinary tract identifies Plastin 3 as a protein involved in glomerular  integrity. The Journal of pathology 2021 (PMID 33987838)
